ZNF512B
Homo sapiens, miEAA, miRTarBase mature

microRNAs (41):
- hsa-miR-6749-3p
- hsa-miR-4793-5p
- hsa-miR-5011-5p
- hsa-miR-193b-3p
- hsa-miR-186-5p
- hsa-miR-376a-2-5p
- hsa-miR-4306
- hsa-miR-218-2-3p
- hsa-miR-8076
- hsa-miR-5196-3p
- hsa-miR-3674
- hsa-miR-6752-3p
- hsa-miR-409-5p
- hsa-miR-4303
- hsa-miR-4644
- hsa-miR-1199-5p
- hsa-miR-185-5p
- hsa-miR-6891-3p
- hsa-miR-3924
- hsa-miR-6072
- hsa-miR-4254
- hsa-miR-584-5p
- hsa-miR-3144-5p
- hsa-miR-3116
- hsa-miR-6870-3p
- hsa-miR-6823-3p
- hsa-miR-6751-3p
- hsa-miR-1277-5p
- hsa-miR-4653-5p
- hsa-miR-190a-3p
- hsa-miR-3935
- hsa-miR-106a-3p
- hsa-miR-758-5p
- hsa-miR-5192
- hsa-miR-6882-5p
- hsa-miR-331-3p
- hsa-miR-4650-3p
- hsa-miR-7113-3p
- hsa-miR-3921
- hsa-miR-570-3p
- hsa-miR-2114-3p
